Gene set: MP:0011252 situs inversus totalis
Species: Mus musculus
Database: Enrichr library MGI Mammalian Phenotype 2017
Set type: genes associated with a phenotype

Genes (11):
Ap1b1 Bicc1 Dctn5 Dnaaf2 Dnah11 Dnah5 Drc1 Nek8 Odad2 Odad3 Pskh1
